Gene list: positive regulation of b cell activation
Species: Homo sapiens
Database: Harmonizome dataset GO Biological Process Annotations 2015
Description: Any process that activates or increases the frequency, rate or extent of B cell activation. (Gene Ontology, GO_0050871)
Link: http://amigo.geneontology.org/amigo/term/GO:0050871
Set type: biological process

Genes (60):
- TLR4 (toll like receptor 4)
- TNFRSF4 (TNF receptor superfamily member 4)
- CD81 (CD81 molecule)
- BST1 (bone marrow stromal cell antigen 1)
- BTK (Bruton tyrosine kinase)
- IL5 (interleukin 5)
- IL7 (interleukin 7)
- PELI1 (pellino E3 ubiquitin protein ligase 1)
- NOD2 (nucleotide binding oligomerization domain containing 2)
- CARD11 (caspase recruitment domain family member 11)
- IL2 (interleukin 2)
- PPP2R3C (protein phosphatase 2 regulatory subunit B''gamma)
- NCKAP1L (NCK associated protein 1 like)
- NSD2 (nuclear receptor binding SET domain protein 2)
- STAT5A (signal transducer and activator of transcription 5A)
- NFATC2 (nuclear factor of activated T cells 2)
- IL13RA1 (interleukin 13 receptor subunit alpha 1)
- EXOSC3 (exosome component 3)
- BAD (BCL2 associated agonist of cell death)
- SYK (spleen associated tyrosine kinase)
- PTPRC (protein tyrosine phosphatase receptor type C)
- CD27 (CD27 molecule)
- GPR183 (G protein-coupled receptor 183)
- IL4 (interleukin 4)
- BCL2 (BCL2 apoptosis regulator)
- CLCF1 (cardiotrophin like cytokine factor 1)
- TNFRSF13C (TNF receptor superfamily member 13C)
- PCID2 (PCI domain containing 2)
- WNT3A (Wnt family member 3A)
- TIRAP (TIR domain containing adaptor protein)
- TBX21 (T-box transcription factor 21)
- IL6 (interleukin 6)
- CHRNB2 (cholinergic receptor nicotinic beta 2 subunit)
- VAV3 (vav guanine nucleotide exchange factor 3)
- CDKN1A (cyclin dependent kinase inhibitor 1A)
- PRDM1 (PR/SET domain 1)
- BCL6 (BCL6 transcription repressor)
- SASH3 (SAM and SH3 domain containing 3)
- TNFSF13 (TNF superfamily member 13)
- TNIP2 (TNFAIP3 interacting protein 2)
- CD28 (CD28 molecule)
- ADA (adenosine deaminase)
- PAXIP1 (PAX interacting protein 1)
- TICAM1 (TIR domain containing adaptor molecule 1)
- IL21 (interleukin 21)
- TGFB1 (transforming growth factor beta 1)
- IRS2 (insulin receptor substrate 2)
- CD74 (CD74 molecule)
- IFNG (interferon gamma)
- MEF2C (myocyte enhancer factor 2C)
- STAT6 (signal transducer and activator of transcription 6)
- IL13 (interleukin 13)
- ATP11C (ATPase phospholipid transporting 11C (ATP11C blood group))
- CD40 (CD40 molecule)
- TNFSF13B (TNF superfamily member 13b)
- TNFSF4 (TNF superfamily member 4)
- CD38 (CD38 molecule)
- XBP1 (X-box binding protein 1)
- STAT5B (signal transducer and activator of transcription 5B)
- MIF (macrophage migration inhibitory factor)
